Organism: Canis lupus familiaris
Source: Gene Ontology annotations
Aspect: molecular function
Evidence codes: IBA biological aspect of ancestor; IEA electronic annotation

Genes annotated directly (3):
- CMPK1: enables, IBA; IEA
- CMPK2: enables, IEA
- A0A8I3NNM6: enables, IBA

GO term: UMP kinase activity
Catalysis of the reaction: ATP + UMP = ADP + UDP.
Identifier: GO:0033862
Parent terms: is a nucleoside monophosphate kinase activity
